Organism: Mus musculus
Source: MSigDB 2026.2.Mm, Mammalian Phenotype Ontology

Members (247):
5430431A17Rik, Abcb10, Abcb4, Abcc9, Ace, Ace2, Acta2, Acvrl1, Add2, Adh5, Adipoq, Adm, Adora2a, Adora2b, Adora3, Adra1a, Adra1b, Adra1d, Adra2a, Adrb2, Agt, Agtr1a, Agtr2, Agtrap, Agxt2,
Alox15, Alpk3, Apela, Apex1, Aplnr, Arhgap42, Arhgef12, Arl6, Arsb, Asb4, Asl, Asnsd1, Atp2a2, Atp6ap2, Avpr1a, B4galnt2, Bach1, Bmal1, Brs3, Bsnd, Cacna1b, Cacnb3, Calca, Cav1, Cd44,
Cd47, Cdkn1c, Chga, Ckm, Ckmt2, Clcn2, Clcnkb, Clec1b, Clmp, Cnnm2, Cnnm4, Col3a1, Comt, Corin, Crhr2, Cth, Ctsa, Cul3, Cybb, Cyp11b1, Cyp11b2, Cyp19a1, Cyp2c23, Cyp2j5, Cyp4a10,
Cyp4a14, Dclre1c, Ddah1, Ddc, Dll1, Dnm1l, Drd2, Drd3, Drd5, Dusp1, Edn1, Ednrb, Egfr, Egln3, Eln, Ephx2, Esr2, F2r, F2rl1, Fbln5, Fgf2, Fkbp1b, Folh1, Fstl3, Galc,
Gata5, Gcm1, Gdnf, Ghr, Gja5, Gla, Gm12610, Gper1, Gpr37l1, Gpsm1, Guca2b, Gucy1a1, Gucy1b1, Hcrt, Hnrnpa1, Hprt1, Hras, Hsd11b2, Ido1, Idua, Ier3, Igf1, Ighmbp2, Il10, Inf2,
Irag1, Irs1, Irs2, Kcnj1, Kcnj11, Kcnj8, Kcnk6, Kcnma1, Kcnmb1, Kcnn4, Klf3, Klhl3, Kras, Lep, Lepr, Lpar3, Lpar4, Lpar6, Lrig3, Lrrk2, Map3k15, Mir145a, Mir503hg, Mkks, Mpv17,
Mus81, Myh11, Ncald, Ncf1, Nedd4l, Nek8, Nfe2l2, Nlrp6, Nos1, Nos2, Nos3, Nox1, Npas2, Nppa, Npr1, Npr3, Nr3c1, Or51e1, Oxsr1, Oxt, P2rx1, P2rx4, P2ry14, Pcsk1, Pcsk2,
Pdc, Pde1a, Pdgfd, Phex, Piezo1, Pnmt, Podxl, Poldip2, Pomc, Ppara, Pparg, Ppm1l, Ppp1r14a, Prkg1, Ptger1, Ptger2, Ptgis, Ptgs1, Ptgs2, Ptpn11, Ptprc, Ramp1, Ramp2, Rcn2, Ren1,
Rgs2, Rgs5, Rora, Scnn1b, Sgk1, Sike1, Sirt3, Slc12a1, Slc12a2, Slc12a3, Slc12a6, Slc2a4, Slc2a8, Slc39a8, Slc4a5, Slc4a7, Slc6a18, Slc9a3, Smad6, Smtn, Smyd3, Spp1, Stk39, Stox1, Strn,
Tal1, Tgfb1, Thbs1, Thra, Timp1, Timp3, Tlr5, Tmem218, Tnfrsf1b, Trpc6, Umod, Uox, Vav2, Vav3, Vdr, Vgf, Vim, Wnk1, Wnk3, Wnk4, Wrn, Zfp36

Set: MP_ABNORMAL_SYSTEMIC_ARTERIAL_BLOOD_PRESSURE
altered tension of the blood within the systemic arteries
Exact source: MP:0000230
